Organism: Mus musculus
Source: miEAA, GO Annotations indirect mature

microRNAs (150):
mmu-miR-223-3p, mmu-miR-34a-5p, mmu-miR-425-5p, mmu-let-7b-5p, mmu-miR-802-5p, mmu-miR-1264-3p, mmu-miR-544-5p, mmu-miR-1188-5p, mmu-miR-297b-5p, mmu-miR-30c-5p, mmu-miR-3470a, mmu-miR-185-5p, mmu-miR-692, mmu-miR-339-5p, mmu-miR-1912-3p, mmu-miR-34b-3p, mmu-miR-3473a, mmu-miR-143-3p, mmu-miR-466k, mmu-miR-694, mmu-miR-34b-5p, mmu-miR-151-5p, mmu-miR-297a-5p, mmu-miR-24-3p, mmu-miR-1192,
mmu-miR-3064-5p, mmu-miR-3102-3p, mmu-miR-466d-3p, mmu-miR-466l-5p, mmu-miR-155-5p, mmu-miR-10b-5p, mmu-miR-23b-3p, mmu-let-7a-5p, mmu-miR-466d-5p, mmu-miR-466o-3p, mmu-miR-19b-3p, mmu-miR-205-5p, mmu-miR-302a-3p, mmu-miR-302d-3p, mmu-miR-466e-3p, mmu-miR-302b-3p, mmu-miR-3093-5p, mmu-miR-466i-5p, mmu-miR-669c-5p, mmu-miR-1187, mmu-miR-362-3p, mmu-miR-3470b, mmu-miR-691, mmu-miR-199a-3p, mmu-miR-665-3p,
mmu-let-7f-5p, mmu-miR-5133, mmu-miR-467g, mmu-miR-706, mmu-miR-758-3p, mmu-miR-362-5p, mmu-miR-696, mmu-let-7i-5p, mmu-miR-291a-3p, mmu-miR-1195, mmu-miR-199b-3p, mmu-miR-466f-3p, mmu-miR-466p-5p, mmu-miR-1961, mmu-miR-324-3p, mmu-miR-10a-5p, mmu-miR-540-5p, mmu-miR-136-5p, mmu-miR-202-3p, mmu-miR-294-3p, mmu-miR-1194, mmu-miR-495-3p, mmu-miR-15a-5p, mmu-miR-138-5p, mmu-miR-98-5p,
mmu-miR-882, mmu-miR-511-3p, mmu-miR-466b-3p, mmu-miR-150-5p, mmu-miR-541-5p, mmu-let-7g-5p, mmu-miR-297b-3p, mmu-miR-466i-3p, mmu-miR-7b-5p, mmu-miR-466e-5p, mmu-miR-1896, mmu-miR-5130, mmu-miR-493-3p, mmu-miR-17-5p, mmu-let-7e-5p, mmu-miR-5101, mmu-let-7c-5p, mmu-miR-139-5p, mmu-miR-297c-5p, mmu-miR-30e-5p, mmu-miR-3085-3p, mmu-miR-3089-5p, mmu-miR-759, mmu-miR-5135, mmu-miR-3087-3p,
mmu-miR-320-3p, mmu-miR-675-3p, mmu-miR-467f, mmu-miR-1971, mmu-miR-17-3p, mmu-miR-3106-5p, mmu-miR-124-3p, mmu-miR-669n, mmu-miR-709, mmu-miR-30a-5p, mmu-miR-5127, mmu-miR-298-5p, mmu-miR-568, mmu-miR-295-3p, mmu-miR-1981-5p, mmu-miR-290a-5p, mmu-miR-181a-5p, mmu-miR-1a-3p, mmu-miR-466a-5p, mmu-miR-762, mmu-miR-340-5p, mmu-miR-329-3p, mmu-miR-875-3p, mmu-miR-210-3p, mmu-miR-466p-3p,
mmu-miR-129-2-3p, mmu-miR-301b-3p, mmu-miR-804, mmu-miR-3074-5p, mmu-miR-1199-5p, mmu-miR-292a-5p, mmu-miR-3082-5p, mmu-miR-3077-3p, mmu-miR-669b-5p, mmu-miR-546, mmu-miR-128-3p, mmu-miR-466c-3p, mmu-miR-1198-5p, mmu-miR-9-5p, mmu-miR-466l-3p, mmu-miR-466a-3p, mmu-miR-129-1-3p, mmu-miR-105, mmu-let-7d-5p, mmu-miR-669f-3p, mmu-miR-129-5p, mmu-miR-34c-5p, mmu-miR-466m-3p, mmu-miR-26a-5p, mmu-miR-741-3p

microRNA set: actin filament (GO:0005884)
